Set: mir566
Species: Homo sapiens
Database: Harmonizome dataset GeneRIF Biological Term Annotations
Description: microRNA 566. microRNAs (miRNAs) are short (20-24 nt) non-coding RNAs that are involved in post-transcriptional regulation of gene expression in multicellular organisms by affecting both the stability and translation of mRNAs. miRNAs are transcribed by RNA polymerase II as part of capped and polyadenylated primary transcripts (pri-miRNAs) that can be either protein-coding or non-coding. The primary transcript is cleaved by the Drosha ribonuclease III enzyme to produce an approximately 70-nt stem-loop precursor miRNA (pre-miRNA), which is further cleaved by the cytoplasmic Dicer ribonuclease to generate the mature miRNA and antisense miRNA star (miRNA*) products. The mature miRNA is incorporated into a RNA-induced silencing complex (RISC), which recognizes target mRNAs through imperfect base pairing with the miRNA and most commonly results in translational inhibition or destabilization of the target mRNA. The RefSeq represents the predicted microRNA stem-loop. [provided by RefSeq, Sep 2009] (NCBI Entrez Gene Database, 693151)
Set type: biological term
Association: gene-biological term associations from literature-supported statements describing functions of genes
Measurement: association by literature curation

Genes (3):
EGFR, MIR566, VHL
